Organism: Xenopus laevis
Source: Alliance of Genome Resources disease annotations
Evidence codes: IEA electronic annotation

Associated genes (1):
- chrnb2.S (cholinergic receptor nicotinic beta 2 subunit S homeolog): implicated via orthology, IEA based on CHRNB2 (Hsa)

Further genes annotated to more specific terms (6):
- chrna2.L (cholinergic receptor, nicotinic alpha 2 L homeolog)
- chrna2.S (cholinergic receptor, nicotinic alpha 2 S homeolog)
- chrna4.L (cholinergic receptor, nicotinic alpha 4 L homeolog)
- chrna4.S (cholinergic receptor, nicotinic alpha 4 S homeolog)
- kcnt1.L (potassium channel, sodium activated subfamily T, member 1 L homeolog)
- kcnt1.S (potassium channel, sodium activated subfamily T, member 1 S homeolog)

Disease: autosomal dominant nocturnal frontal lobe epilepsy
A frontal lobe epilepsy that is characterized by autosomal dominant inheritance with childhood onset of clusters of brief nocturnal motor seizures with hyperkinetic or tonic manifestations.
Identifier: DOID:0060681
Synonyms: ADNFLE; autosomal dominant epilepsy; ENFL; FAMILIAL SLEEP-RELATED HYPERMOTOR EPILEPSY; nocturnal epilepsy, frontal lobe type; nocturnal frontal lobe epilepsy
Parent terms: is a autosomal dominant disease; is a frontal lobe epilepsy
Child terms with annotated genes: autosomal dominant nocturnal frontal lobe epilepsy 1 (2); autosomal dominant nocturnal frontal lobe epilepsy 3 (1); autosomal dominant nocturnal frontal lobe epilepsy 4 (2); autosomal dominant nocturnal frontal lobe epilepsy 5 (2)
